Abnormal muscle tone
Homo sapiens, DisGeNET, curated associations

UMLS: C0852413
Class: Finding

Associated genes (6):
- DHPS (deoxyhypusine synthase): score 0.30; GENOMICS_ENGLAND; 1 papers
- HK1 (hexokinase 1): score 0.30; GENOMICS_ENGLAND; 1 papers
- RAC3 (Rac family small GTPase 3): score 0.30; GENOMICS_ENGLAND; 1 papers
- RNF13 (ring finger protein 13): score 0.30; GENOMICS_ENGLAND; 1 papers
- ZNF292 (zinc finger protein 292): score 0.30; GENOMICS_ENGLAND; 1 papers
- MAPK8IP3 (mitogen-activated protein kinase 8 interacting protein 3): score 0.30; GENOMICS_ENGLAND; 1 papers
